Organism: Caenorhabditis elegans
Source: WormBase development annotations

Genes expressed at this stage: WBPaper00040986 (65):
- alr-1 (Homeobox ARX homolog alr-1)
- aptf-4 (Transcription factor aptf-4)
- attf-2 (AT hook Transcription Factor family)
- B0310.2 (C2H2-type domain-containing protein;Putative zinc finger protein B0310.2)
- cdc-5L (Cell division cycle 5-like protein)
- ceh-21 (Homeobox protein ceh-21)
- ceh-32 (Homeobox protein ceh-32)
- ceh-36 (Homeobox protein ceh-36)
- ceh-43 (Homeobox domain-containing protein;Homeobox protein ceh-43)
- cnd-1 (Neurogenic differentiation factor 1)
- cwn-1 (Protein Wnt-1)
- die-1 (C2H2-type domain-containing protein)
- dve-1 (Homeobox protein dve-1)
- egl-27 (Egg-laying defective protein 27;GATA-type domain-containing protein)
- elt-7 (Transcription factor elt-7)
- end-3 (GATA-type domain-containing protein)
- eor-1 (C2H2-type domain-containing protein;Zinc finger protein)
- F16B12.6 (DUF7747 domain-containing protein)
- F38C2.7 (C3H1-type domain-containing protein)
- fkh-4 (Forkhead box protein fkh-4)
- glp-1 (glp-1/Notch intracellular domain)
- his-72 (Histone H3.3 type 2)
- hlh-1 (Myoblast determination protein 1 homolog)
- hlh-26 (Helix-loop-helix protein 26)
- hmg-1.2 (High mobility group protein 1.2)
- hmg-11 (HMG)
- hnd-1 (Hand transcription factor 1)
- hsp-3 (Heat shock 70 kDa protein C)
- isw-1 (Chromatin-remodeling complex ATPase chain isw-1)
- lin-13 (Zinc finger protein lin-13)
- lin-39 (Homeobox protein lin-39)
- lir-2 (C2H2-type domain-containing protein)
- lsy-27 (Zinc finger protein lsy-27)
- med-2 (GATA-type domain-containing protein)
- mep-1 (MOG interacting and ectopic P-granules protein 1)
- mir-57 (ncRNA)
- mml-1 (BHLH domain-containing protein;Protein WBSCR14 homolog)
- moe-3 (CCCH-type zinc finger protein moe-3)
- nhr-2 (Nuclear hormone receptor family member nhr-2)
- nhr-25 (Nuclear hormone receptor family member nhr-25)
- nhr-57 (Nuclear hormone receptor family member nhr-57)
- pal-1 (Homeobox protein pal-1)
- pbrm-1 (Bromo domain-containing protein;HMG box domain-containing protein)
- pes-1 (Forkhead box protein pes-1)
- pha-4 (Defective pharyngeal development protein 4)
- R144.3 (C2H2-type domain-containing protein)
- ref-1 (Regulator of fusion ref-1)
- sdc-2 (Sex determination and dosage compensation protein sdc-2)
- sdz-28 (BTB domain-containing protein)
- sdz-38 (C2H2-type domain-containing protein)
- sea-1 (T-box transcription factor 18)
- skr-8 (Skp1-related protein)
- sma-9 (Transcription factor sma-9)
- sup-37 (C2H2-type domain-containing protein)
- swsn-7 (ARID domain-containing protein;SWI/SNF chromatin remodeling complex subunit swsn-7)
- T22C8.3 (C2H2-type domain-containing protein)
- tbx-11 (Putative T-box protein 11)
- tbx-35 (T-box transcription factor tbx-35)
- tbx-37 (T-box protein 37)
- tbx-38 (T-box protein 38)
- tbx-8 (T-box transcription factor tbx-8)
- tlp-1 (Zinc finger protein tlp-1)
- tps-2 (Alpha,alpha-trehalose-phosphate synthase;Trehalose-6-phosphate phosphatase C-terminal domain-containing protein)
- unc-130 (Forkhead box protein unc-130)
- ZK185.1 (C2H2-type domain-containing protein;Coiled-coil domain-containing protein 52)

Life stage: 139 min post first-cleavage Ce
The time period encompassing the 139th minute post first cleavage at 20 Centigrade with respect to Sulston's lineage tree.
Identifier: WBls:0000250
Parent terms: is a occurrent; is a C. elegans life stage occurring during gastrulation; part of gastrulating embryo Ce
